Car8
Mus musculus, miEAA, miRTarBase mature

microRNAs (13):
- mmu-miR-10a-5p
- mmu-miR-10b-5p
- mmu-miR-1195
- mmu-miR-1199-5p
- mmu-miR-129-5p
- mmu-miR-290a-5p
- mmu-miR-292a-5p
- mmu-miR-298-5p
- mmu-miR-3089-5p
- mmu-miR-339-5p
- mmu-miR-706
- mmu-miR-709
- mmu-miR-876-5p
